integrator complex
Dictyostelium discoideum, Gene Ontology annotations

A protein complex that stably associates with the C-terminus of RNA polymerase II and mediates 3'-end processing of small nuclear RNAs generated by RNA polymerase II.

Identifier: GO:0032039
Parent terms: is a nuclear protein-containing complex
Aspect: cellular component
Evidence codes: IBA biological aspect of ancestor; IEA electronic annotation; ISS sequence or structural similarity

Genes annotated directly (12):
- DDB_G0269440 (hypothetical protein): part of, IEA
- DDB_G0270446 (hypothetical protein): part of, IBA
- DDB_G0279251 (RmlC-like cupin family protein): part of, IEA; IBA
- DDB_G0280283 (hypothetical protein): part of, IBA
- ints1 (integrator complex subunit 1): part of, IEA; ISS; IBA
- ints11 (RNA-metabolising metallo-beta-lactamase domain-containing protein): part of, ISS
- ints2 (integrator complex subunit 2): part of, IEA; IBA
- ints3 (integrator complex subunit 3): part of, ISS
- ints4 (HEAT repeat-containing protein): part of, ISS; IBA
- ints6 (initiation factor eIF-4 gamma middle domain-containing protein): part of, IBA
- ints7 (armadillo-like helical domain-containing protein): part of, IEA; ISS; IBA
- ints9 (integrator complex subunit 9): part of, IEA; ISS; IBA
